Organism: Mus musculus
Source: miEAA, miRWalk GO mature

microRNAs (2):
- mmu-miR-15a-5p
- mmu-miR-7b-5p

microRNA set: GO0033276 transcription factor tftc complex
